Organism: Mus musculus
Source: Alliance of Genome Resources curated wild-type expression
Aspect: anatomical structure

Genes expressed here (306):
- 0610005C13Rik: (TS25, RNA in situ); (TS28, RNA in situ)
- Aadac (arylacetamide deacetylase): (TS28, RNA in situ); (TS26, RNA in situ)
- Aadat (aminoadipate aminotransferase): (TS26, RNA in situ); (TS28, RNA in situ)
- Aard: (TS28, RNA in situ)
- Acaa1b: (TS28, RNA in situ)
- Acaa2: (TS26, RNA in situ)
- Acadm: (TS26, RNA in situ); (TS28, RNA in situ)
- Acat2: (TS26, RNA in situ)
- Ace: (TS28, RNA in situ)
- Ace2 (angiotensin converting enzyme 2): (TS28, immunohistochemistry) PMID:17340620; (TS26, RNA in situ)
- Acox1: (TS28, RNA in situ); (TS26, RNA in situ)
- Acox2: (TS28, RNA in situ)
- Acsm1: (TS28, RNA in situ)
- Adh1: (TS28, RNA in situ)
- Adk (adenosine kinase): (TS26, RNA in situ)
- Afm: (TS28, RNA in situ); (TS26, RNA in situ)
- Afp: (TS26, RNA in situ)
- Agt: (TS27, immunohistochemistry) PMID:24440154
- Agtr1a (angiotensin II receptor, type 1a): (TS28, RNA in situ) PMID:7731139; (TS27, RNA in situ) PMID:7731139
- Ahsg: (TS27, immunohistochemistry) PMID:25888842
- Ak4: (TS26, RNA in situ)
- Akr1c6: (TS26, RNA in situ)
- Aktip: (TS26, RNA in situ)
- Aldh1a2: (TS26, RNA in situ)
- Aldh1l1: (TS28, RNA in situ)
- Aldh4a1: (TS26, RNA in situ)
- Aldh7a1: (TS26, RNA in situ)
- Aldh9a1: (TS28, RNA in situ); (TS26, RNA in situ)
- Aldoa: (TS26, RNA in situ)
- Aldob: (TS26, RNA in situ); (TS28, RNA in situ)
- Amn: (TS28, immunohistochemistry) PMID:37215091; (TS28, knock-in reporter) PMID:37215091
- Anapc11: (TS27, RNA in situ)
- Angpt1: (TS26, RNA in situ) PMID:10446940; (TS27, RNA in situ) PMID:10446940
- Anpep: (TS26, RNA in situ)
- Apom: (TS28, RNA in situ)
- App: (TS26, RNA in situ)
- Aqp1: (TS25, RNA in situ) PMID:19367412; (TS25, immunohistochemistry) PMID:19367412; 8 more
- Aqp11: (TS26, RNA in situ); (TS28, RNA in situ) PMID:19367412; 1 more
- Aqp7: (TS28, RNA in situ) PMID:19367412; (TS25, RNA in situ) PMID:19367412
- Arf6: (TS27, RNA in situ) PMID:21069828
- Arhgap24: (TS26, RNA in situ)
- Arl13b: (TS26, immunohistochemistry) PMID:40247090
- Arvcf: (TS28, immunohistochemistry) PMID:18600340
- Ass1 (argininosuccinate synthetase 1): (TS28, RNA in situ); (TS26, RNA in situ)
- Atp1b1: (TS26, RNA in situ)
- Atp6v1e1: (TS28, RNA in situ); (TS26, RNA in situ)
- Azgp1: (TS28, RNA in situ)
- Bdh2: (TS28, RNA in situ)
- Bdkrb1: (TS25, immunohistochemistry) PMID:19581823; (TS27, immunohistochemistry) PMID:19581823
- Bicc1: (TS28, immunohistochemistry) PMID:22641646; (TS28, immunohistochemistry) PMID:24594709
- Bmp7: (TS25, immunohistochemistry) PMID:20375015; (TS27, immunohistochemistry) PMID:20375015
- Bsnd: (TS26, RNA in situ)
- C130073F10Rik: (TS28, RNA in situ)
- C1qbp (complement component 1, q subcomponent binding protein): (TS28, RNA in situ)
- Ca2: (TS26, RNA in situ)
- Ca4: (TS28, RNA in situ); (TS26, RNA in situ)
- Casr: (TS26, RNA in situ)
- Ccdc198 (coiled-coil domain containing 198): (TS26, RNA in situ)
- Cd2ap: (TS28, immunohistochemistry) PMID:18177421; (TS25, RNA in situ) PMID:10913159
- Cd83: (TS28, RNA in situ)
- Cdh1: (TS26, RNA in situ); (TS28, immunohistochemistry) PMID:3902535; 1 more
- Cdh4: (TS25, immunohistochemistry) PMID:9224674
- Cdkn1c: (TS25, immunohistochemistry) PMID:11677056
- Celsr1 (cadherin, EGF LAG seven-pass G-type receptor 1): (TS26, immunohistochemistry) PMID:20843830
- Cgref1: (TS28, RNA in situ)
- Clcn5: (TS26, RNA in situ)
- Clcnkb: (TS26, RNA in situ)
- Cldn1: (TS26, RNA in situ)
- Cldn10: (TS26, RNA in situ)
- Cldn2: (TS26, RNA in situ)
- Cldn6: (TS28, RNA in situ)
- Cldn8: (TS26, RNA in situ)
- Clic4: (TS27, immunohistochemistry) PMID:26786190; (TS28, immunohistochemistry) PMID:26786190
- Clrn3: (TS26, RNA in situ)
- Cpt1a: (TS26, RNA in situ)
- Crim1: (TS28, knock-in reporter) PMID:17106887
- Crispld2: (TS26, immunohistochemistry) PMID:17670908; (TS28, immunohistochemistry) PMID:17670908
- Crocc: (TS28, immunohistochemistry) PMID:12427867
- Cryl1: (TS25, RNA in situ); (TS28, RNA in situ)
- Ctsd: (TS28, immunohistochemistry) PMID:12775715
- Cubn: (TS26, immunohistochemistry) PMID:29449453
- Cycs: (TS26, RNA in situ)
- Cyp27b1: (TS27, RNA in situ); (TS27, RNA in situ) PMID:33197428
- Cyp2j6 (cytochrome P450, family 2, subfamily j, polypeptide 6): (TS28, immunohistochemistry) PMID:10364221
- Dab2: (TS26, RNA in situ); (TS28, RNA in situ); 1 more
- Dcdc2a: (TS26, RNA in situ)
- Dld: (TS26, RNA in situ)
- Dlst: (TS26, RNA in situ); (TS28, RNA in situ)
- Eci2 (enoyl-Coenzyme A delta isomerase 2): (TS28, RNA in situ)
- Enpp2: (TS26, RNA in situ)
- Entpd5: (TS28, RNA in situ)
- Ephb2: (TS28, immunohistochemistry) PMID:10839360
- Eps8: (TS26, RNA in situ)
- Eps8l2: (TS26, RNA in situ)
- Extl3: (TS26, RNA in situ)
- Ezr: (TS26, RNA in situ)
- Fabp3 (fatty acid binding protein 3, muscle and heart): (TS26, RNA in situ)
- Fbp1: (TS28, RNA in situ)
- Fggy: (TS26, RNA in situ)
- Flcn: (TS28, knock-in reporter) PMID:19843504
- Fmo2: (TS28, RNA in situ)
- Folr1: (TS26, RNA in situ)
- Fxyd2: (TS28, RNA in situ); (TS26, RNA in situ)
- Gart: (TS26, RNA in situ)
- Gclc: (TS28, RNA in situ); (TS26, RNA in situ)
- Gcm1: (TS28, knock-in reporter) PMID:12351183; (TS27, knock-in reporter) PMID:12351183
- Gcnt1: (TS26, RNA in situ); (TS28, RNA in situ)
- Gcsh (glycine cleavage system protein H (aminomethyl carrier)): (TS26, RNA in situ)
- Ggt1: (TS28, immunohistochemistry) PMID:2891746
- Gjb1: (TS25, immunohistochemistry) PMID:1425357; (TS27, immunohistochemistry) PMID:1425357
- Gjb2: (TS25, immunohistochemistry) PMID:1425357; (TS27, immunohistochemistry) PMID:1425357; 1 more
- Gk (glycerol kinase): (TS28, RNA in situ)
- Glud1: (TS26, RNA in situ)
- Glul (glutamate-ammonia ligase): (TS26, RNA in situ); (TS28, RNA in situ)
- Glyctk: (TS28, RNA in situ)
- Gm2a (GM2 ganglioside activator protein): (TS28, RNA in situ); (TS26, RNA in situ)
- Got2: (TS26, RNA in situ)
- Gpd1: (TS28, RNA in situ)
- Gpx6: (TS26, RNA in situ)
- Gsr: (TS26, RNA in situ)
- Gss: (TS28, RNA in situ); (TS26, RNA in situ)
- Gsta1: (TS28, RNA in situ); (TS27, RNA in situ)
- Gsta4: (TS26, RNA in situ)
- Hdc: (TS28, RNA in situ)
- Hhex: (TS28, RNA in situ)
- Hint1: (TS28, RNA in situ) PMID:12748294
- Hmgn2: (TS25, RNA in situ) PMID:11683498
- Hnf1a: (TS25, immunohistochemistry) PMID:33737325; (TS25, RNA in situ) PMID:1685890
- Hnf1b: (TS25, RNA in situ) PMID:1685890
- Hnf4a: (TS26, immunohistochemistry) PMID:29596840; (TS27, immunohistochemistry) PMID:33737325; 2 more
- Hoxa13: (TS26, RNA in situ)
- Hpgd: (TS28, RNA in situ)
- Hsd3b5: (TS28, RNA in situ); (TS26, RNA in situ)
- Idh1: (TS26, RNA in situ)
- Idh3a: (TS26, RNA in situ)
- Ift88: (TS28, RNA in situ) PMID:8608416
- Igsf5: (TS26, RNA in situ)
- Itga7 (integrin alpha 7): (TS28, RNA in situ)
- Itgb6: (TS25, RNA in situ) PMID:11095652
- Kank1: (TS28, RNA in situ); (TS26, RNA in situ)
- Kap: (TS27, RNA in situ) PMID:33197428
- Kcnj1: (TS28, RNA in situ); (TS26, RNA in situ)
- Kcnj15 (potassium inwardly-rectifying channel, subfamily J, member 15): (TS26, RNA in situ)
- Kcnj16: (TS26, RNA in situ)
- Kiss1r: (TS25, immunohistochemistry) PMID:20375015; (TS27, immunohistochemistry) PMID:20375015
- Krt8: (TS26, RNA in situ)
- Lama1: (TS26, RNA in situ)
- Lamp1: (TS27, immunohistochemistry) PMID:26786190
- Lamp2: (TS28, immunohistochemistry) PMID:12775715
- Lgals9: (TS28, RNA in situ) PMID:9153289
- Lgmn: (TS28, immunohistochemistry) PMID:12775715
- Lig1: (TS28, RNA in situ); (TS26, RNA in situ)
- Lipa: (TS28, RNA in situ) PMID:8725147
- Lrp2: (TS28, immunohistochemistry) PMID:10535319; (TS28, immunohistochemistry) PMID:26786190; 6 more
- Ly6a: (TS26, RNA in situ)
- Map2k2: (TS26, RNA in situ)
- Map3k7: (TS26, RNA in situ)
- Mdh1: (TS26, RNA in situ)
- Mdk: (TS28, immunohistochemistry) PMID:8537330
- Mif: (TS26, RNA in situ)
- Mki67: (TS26, immunohistochemistry) PMID:40247090
- Mmrn1: (TS28, RNA in situ)
- Mt1 (metallothionein 1): (TS26, RNA in situ)
- Napsa: (TS28, RNA in situ)
- Nat8f1: (TS28, RNA in situ)
- Ncoa4: (TS28, immunohistochemistry) PMID:20354146
- Ndel1: (TS28, RNA in situ)
- Ndrg1 (N-myc downstream regulated gene 1): (TS28, immunohistochemistry) PMID:25664690
- Nek1 (NIMA (never in mitosis gene a)-related expressed kinase 1): (TS28, immunohistochemistry) PMID:25030234
- Nr1h4: (TS28, RNA in situ)
- Nr3c1: (TS26, immunohistochemistry) PMID:40247090
- Nrm: (TS28, immunohistochemistry) PMID:28600179
- Nudt19: (TS28, RNA in situ); (TS26, RNA in situ)
- P3h2: (TS26, RNA in situ)
- Pacsin2: (TS26, immunohistochemistry) PMID:23235565; (TS28, immunohistochemistry) PMID:23235565; 1 more
- Pam16: (TS28, immunohistochemistry) PMID:12704206
- Pax3: (TS27, immunohistochemistry) PMID:18666806
- Pcbd1 (pterin 4 alpha carbinolamine dehydratase/dimerization cofactor of hepatocyte nuclear factor 1 alpha (TCF1) 1): (TS26, RNA in situ)
- Pcdh1 (protocadherin 1): (TS28, RNA in situ) PMID:18729229
- Pcnt: (TS26, immunohistochemistry) PMID:40247090
- Pde11a: (TS28, immunohistochemistry) PMID:33127481
- Pdha1: (TS26, RNA in situ)
- Pipox: (TS28, RNA in situ)
- Pkd1: (TS28, knock-in reporter) PMID:11593033
- Pkd2: (TS28, immunohistochemistry) PMID:10409293
- Plau: (TS26, RNA in situ)
- Por: (TS28, RNA in situ); (TS26, RNA in situ)
- Ppm1l (protein phosphatase 1 (formerly 2C)-like): (TS26, RNA in situ)
- Prdx1 (peroxiredoxin 1): (TS26, RNA in situ)
- Prnp: (TS28, RNA in situ)
- Prodh2: (TS26, RNA in situ); (TS28, RNA in situ)
- Prom1: (TS28, immunohistochemistry) PMID:9356465
- Prss8: (TS26, RNA in situ)
- Pter: (TS26, RNA in situ); (TS28, RNA in situ)
- Ptk2: (TS28, immunohistochemistry) PMID:10417825
- Ptpn1: (TS28, immunohistochemistry) PMID:11832424
- Ptpn11: (TS28, immunohistochemistry) PMID:11832424
- Ptpn12: (TS28, immunohistochemistry) PMID:11832424
- Pxn: (TS28, immunohistochemistry) PMID:10417825
- Rab11a: (TS27, immunohistochemistry) PMID:26786190
- Rab17: (TS25, RNA in situ) PMID:10535319; (TS26, RNA in situ) PMID:8486736; 1 more
- Rbm47: (TS26, RNA in situ)
- Rcc1: (TS26, RNA in situ)
- Retreg1: (TS26, RNA in situ)
- Samd9l: (TS28, knock-in reporter) PMID:21412262
- Sdhd: (TS26, RNA in situ)
- Sema3c: (TS26, RNA in situ)
- Serpina1c: (TS26, RNA in situ)
- Slc10a6 (solute carrier family 10 (sodium/bile acid cotransporter family), member 6): (TS26, RNA in situ)
- Slc12a1: (TS26, RNA in situ)
- Slc12a3: (TS26, RNA in situ)
- Slc12a8: (TS26, RNA in situ); (TS28, RNA in situ)
- Slc13a1 (solute carrier family 13 (sodium/sulfate symporters), member 1): (TS28, RNA in situ); (TS26, RNA in situ)
- Slc13a3: (TS25, RNA in situ); (TS26, RNA in situ); 1 more
- Slc14a1: (TS26, RNA in situ)
- Slc14a2: (TS26, RNA in situ)
- Slc16a1: (TS27, immunohistochemistry) PMID:22990596
- Slc16a10: (TS28, RNA in situ)
- Slc16a12: (TS26, RNA in situ)
- Slc16a7: (TS26, RNA in situ)
- Slc17a3 (solute carrier family 17 (sodium phosphate), member 3): (TS26, RNA in situ); (TS28, RNA in situ)
- Slc17a5: (TS28, immunohistochemistry) PMID:16023578
- Slc18a1: (TS26, RNA in situ); (TS28, RNA in situ)
- Slc19a1: (TS26, RNA in situ)
- Slc22a1: (TS26, RNA in situ)
- Slc22a12: (TS28, RNA in situ); (TS26, RNA in situ)
- Slc22a13: (TS26, RNA in situ); (TS28, RNA in situ)
- Slc22a19: (TS26, RNA in situ); (TS28, RNA in situ)
- Slc22a2: (TS26, RNA in situ); (TS28, RNA in situ)
- Slc22a5 (solute carrier family 22 (organic cation transporter), member 5): (TS28, RNA in situ)
- Slc22a6 (solute carrier family 22 (organic anion transporter), member 6): (TS26, RNA in situ); (TS28, RNA in situ)
- Slc22a7: (TS26, RNA in situ)
- Slc23a1: (TS28, RNA in situ) PMID:28177761; (TS28, RNA in situ)
- Slc23a2: (TS27, immunohistochemistry) PMID:22990596; (TS26, immunohistochemistry) PMID:22990596
- Slc25a3: (TS26, RNA in situ)
- Slc25a30: (TS26, RNA in situ)
- Slc25a5: (TS26, RNA in situ)
- Slc27a2: (TS28, RNA in situ); (TS26, RNA in situ)
- Slc2a2: (TS26, RNA in situ)
- Slc2a5: (TS26, RNA in situ)
- Slc33a1: (TS26, RNA in situ)
- Slc34a1: (TS28, western) PMID:12674325; (TS26, RNA in situ); 2 more
- Slc35a3: (TS26, RNA in situ); (TS28, RNA in situ)
- Slc35b1: (TS26, RNA in situ); (TS28, RNA in situ)
- Slc38a3: (TS26, RNA in situ)
- Slc38a5: (TS26, RNA in situ)
- Slc39a8: (TS26, RNA in situ)
- Slc3a1: (TS26, RNA in situ); (TS28, RNA in situ)
- Slc3a2 (solute carrier family 3 (activators of dibasic and neutral amino acid transport), member 2): (TS28, knock-in reporter) PMID:21711689; (TS28, immunohistochemistry) PMID:21711689
- Slc41a2: (TS26, RNA in situ)
- Slc43a2: (TS26, RNA in situ)
- Slc47a1: (TS28, RNA in situ); (TS26, RNA in situ)
- Slc4a11: (TS26, RNA in situ)
- Slc4a4: (TS28, RNA in situ); (TS26, RNA in situ)
- Slc5a1: (TS28, RNA in situ); (TS26, RNA in situ)
- Slc5a12: (TS27, RNA in situ) PMID:33197428
- Slc5a2 (solute carrier family 5 (sodium/glucose cotransporter), member 2): (TS28, RNA in situ); (TS26, RNA in situ)
- Slc60a2a: (TS28, RNA in situ)
- Slc67a1: (TS26, RNA in situ); (TS28, RNA in situ)
- Slc6a13: (TS28, RNA in situ); (TS26, RNA in situ)
- Slc6a15: (TS28, RNA in situ); (TS26, RNA in situ)
- Slc6a18: (TS26, RNA in situ); (TS28, RNA in situ)
- Slc6a19: (TS28, RNA in situ); (TS26, RNA in situ)
- Slc6a20b: (TS26, RNA in situ); (TS28, RNA in situ)
- Slc7a13: (TS26, RNA in situ); (TS28, RNA in situ)
- Slc7a9: (TS28, RNA in situ); (TS26, RNA in situ)
- Slc8a1: (TS26, RNA in situ)
- Slc9a2: (TS26, RNA in situ)
- Slc9a3: (TS28, immunohistochemistry) PMID:26786190; (TS26, RNA in situ); 1 more
- Slc9a8: (TS28, RNA in situ)
- Slco1a1: (TS28, RNA in situ); (TS26, RNA in situ)
- Slco1a6: (TS26, RNA in situ); (TS28, RNA in situ)
- Slco4c1: (TS26, RNA in situ); (TS28, RNA in situ)
- Slk: (TS28, knock-in reporter) PMID:24868594
- Smad1: (TS27, immunohistochemistry) PMID:20375015; (TS25, immunohistochemistry) PMID:20375015
- Snrpa1: (TS26, RNA in situ)
- Sord: (TS28, RNA in situ)
- Sorl1: (TS26, RNA in situ)
- Sort1: (TS26, RNA in situ)
- Spp1: (TS27, RNA in situ) PMID:3339096
- Spp2: (TS28, RNA in situ)
- Steap2: (TS26, RNA in situ)
- Stx3 (syntaxin 3): (TS25, RNA in situ) PMID:10469351; (TS28, immunohistochemistry) PMID:10469351; 2 more
- Stxbp2: (TS25, immunohistochemistry) PMID:10535319; (TS25, immunohistochemistry) PMID:10469351; 3 more
- Syne4: (TS26, RNA in situ)
- Tcn2: (TS28, RNA in situ)
- Tinag: (TS26, RNA in situ)
- Tmem176a: (TS28, RNA in situ); (TS26, RNA in situ)
- Tmt1b: (TS28, RNA in situ)
- Tnnc1: (TS26, RNA in situ); (TS28, RNA in situ)
- Tpi1: (TS26, RNA in situ)
- Ttc36: (TS28, immunohistochemistry) PMID:27826126; (TS25, immunohistochemistry) PMID:27826126
- Ttr: (TS28, RNA in situ); (TS26, RNA in situ)
- Ube4b: (TS26, RNA in situ)
- Ugt1a10 (UDP glycosyltransferase 1 family, polypeptide A10): (TS26, RNA in situ)
- Ugt1a2: (TS26, RNA in situ)
- Ugt1a6b: (TS26, RNA in situ)
- Ugt2b37: (TS28, RNA in situ)
- Uqcrc1: (TS26, RNA in situ)
- Usp22: (TS28, RNA in situ) PMID:16378762
- Vdac1: (TS28, immunohistochemistry) PMID:19646951
- Vdr: (TS25, immunohistochemistry) PMID:7573491; (TS26, immunohistochemistry) PMID:7573491; 1 more
- Vil1: (TS26, RNA in situ)
- Vill: (TS28, RNA in situ)
- Wdr83: (TS28, immunohistochemistry) PMID:37509073
- Wwtr1: (TS28, immunohistochemistry) PMID:17251353

Further genes annotated to more specific terms (106):
- 4833412E19Rik (RIKEN cDNA 4833412E19 gene)
- Abcf1 (ATP-binding cassette, sub-family F member 1)
- Adamts4 (ADAM metallopeptidase with thrombospondin type 1 motif 4)
- Adamts5 (ADAM metallopeptidase with thrombospondin type 1 motif 5)
- Agtr1b (angiotensin II receptor, type 1b)
- Ambp (alpha 1 microglobulin/bikunin precursor)
- Ano1 (anoctamin 1, calcium activated chloride channel)
- Ar (androgen receptor)
- Atp6v1b2 (ATPase, H+ transporting, lysosomal V1 subunit B2)
- Bax (BCL2-associated X protein)
- Bcar1 (breast cancer anti-estrogen resistance 1)
- Bcl2 (B cell leukemia/lymphoma 2)
- C2 (complement C2)
- Ca12 (carbonic anhydrase 12)
- Casp4 (caspase 4, apoptosis-related cysteine peptidase)
- Ccdc86 (coiled-coil domain containing 86)
- Ccnd1 (cyclin D1)
- Cdh6 (cadherin 6)
- Cideb (cell death-inducing DNA fragmentation factor, alpha subunit-like effector B)
- Clic6 (chloride intracellular channel 6)
- Cpb2 (carboxypeptidase B2)
- Ctsb (cathepsin B)
- Cyp2j5 (cytochrome P450, family 2, subfamily j, polypeptide 5)
- Dkk1 (dickkopf WNT signaling pathway inhibitor 1)
- Dpep1 (dipeptidase 1)
- Dstyk (dual serine/threonine and tyrosine protein kinase)
- Eda2r (ectodysplasin A2 receptor)
- Elavl1 (ELAV like RNA binding protein 1)
- Emx2 (empty spiracles homeobox 2)
- Epha1 (Eph receptor A1)
- Esrra (estrogen related receptor, alpha)
- Etv4 (ets variant 4)
- Fbp2 (fructose bisphosphatase 2)
- Fgfr1 (fibroblast growth factor receptor 1)
- Fgfr2 (fibroblast growth factor receptor 2)
- Gclm (glutamate-cysteine ligase, modifier subunit)
- Gm3134 (predicted gene 3134)
- Gpc3 (glypican 3)
- Gpr137b (G protein-coupled receptor 137B)
- Gpr176 (G protein-coupled receptor 176)
- Gpx3 (glutathione peroxidase 3)
- Greb1 (gene regulated by estrogen in breast cancer protein)
- Gsn (gelsolin)
- Hapln1 (hyaluronan and proteoglycan link protein 1)
- Hmox1 (heme oxygenase 1)
- Hmox2 (heme oxygenase 2)
- Id2 (inhibitor of DNA binding 2)
- Irx1 (Iroquois homeobox 1)
- Irx2 (Iroquois homeobox 2)
- Irx3 (Iroquois related homeobox 3)
- Itga8 (integrin alpha 8)
- Itln1 (intelectin 1 (galactofuranose binding))
- Lhx1 (LIM homeobox protein 1)
- Limk2 (LIM domain kinase 2)
- Lmo4 (LIM domain only 4)
- Lrrk2 (leucine-rich repeat kinase 2)
- Ltbp1 (latent transforming growth factor beta binding protein 1)
- Mapk1 (mitogen-activated protein kinase 1)
- Mapk3 (mitogen-activated protein kinase 3)
- Me3 (malic enzyme 3, NADP(+)-dependent, mitochondrial)
- Mep1a (meprin 1 alpha)
- Mep1b (meprin 1 beta)
- Mogat2 (monoacylglycerol O-acyltransferase 2)
- Mtor (mechanistic target of rapamycin kinase)
- Mxi1 (MAX interactor 1, dimerization protein)
- Myc (Myc proto-oncogene, bHLH transcription factor)
- Myo15b (myosin XVB)
- Nr2c1 (nuclear receptor subfamily 2, group C, member 1)
- Osr2 (odd-skipped related 2)
- Ostf1 (osteoclast stimulating factor 1)
- Papss2 (3'-phosphoadenosine 5'-phosphosulfate synthase 2)
- Pax8 (paired box 8)
- Pcdh9 (protocadherin 9)
- Pcsk9 (proprotein convertase subtilisin/kexin type 9)
- Phpt1 (phosphohistidine phosphatase 1)
- Pou3f3 (POU domain, class 3, transcription factor 3)
- Prdx5 (peroxiredoxin 5)
- Rab18 (RAB18, member RAS oncogene family)
- Rdh16f2 (RDH16 family member 2)
- Rnf186 (ring finger protein 186)
- Rorc (RAR-related orphan receptor gamma)
- Rsf1 (remodeling and spacing factor 1)
- Sall1 (spalt like transcription factor 1)
- Scin (scinderin)
- Scpep1 (serine carboxypeptidase 1)
- Sema5a (sema domain, seven thrombospondin repeats (type 1 and type 1-like), transmembrane domain (TM) and short cytoplasmic domain, (semaphorin) 5A)
- Serpina10 (serine (or cysteine) peptidase inhibitor, clade A (alpha-1 antiproteinase, antitrypsin), member 10)
- Sigirr (single immunoglobulin and toll-interleukin 1 receptor (TIR) domain)
- Slc1a4 (solute carrier family 1 (glutamate/neutral amino acid transporter), member 4)
- Slc22a22 (solute carrier family 22 (organic cation transporter), member 22)
- Slc52a3 (solute carrier protein family 52, member 3)
- Smad9 (SMAD family member 9)
- Stc1 (stanniocalcin 1)
- Sult1d1 (sulfotransferase family 1D, member 1)
- Susd2 (sushi domain containing 2)
- Susd3 (sushi domain containing 3)
- Tes (testin LIM domain protein)
- Tesc (tescalcin)
- Timm8b (translocase of inner mitochondrial membrane 8B)
- Tns1 (tensin 1)
- Ube2k (ubiquitin-conjugating enzyme E2K)
- Unc5cl (unc-5 family C-terminal like)
- Vangl2 (VANGL planar cell polarity 2)
- Vim (vimentin)
- Wfdc2 (WAP four-disulfide core domain 2)
- Wt1 (WT1 transcription factor)

Structure: renal proximal tubule
Identifier: EMAPA:28281
Parent terms: part of cortical renal tubule
Child terms with annotated genes: cortical early proximal tubule (257); renal proximal convoluted tubule (223); proximal straight tubule, cortical portion (81)
